# akinetic mutism

Organism: Homo sapiens
Source: Harmonizome dataset DISEASES Text-mining Gene-Disease Association Evidence Scores
Set type: disease
Association: gene-disease associations from automated text-mining of biomedical literature
Measurement: association by text-mining

A brain disease characterized by marked reduction of nearly all motor functions including facial expressions, gestures and speech output, but with some degree of alertness. (Human Disease Ontology, DOID_4267)

Genes (17):
- PRNP (prion protein (Kanno blood group))
- TXNDC9 (thioredoxin domain containing 9)
- PNMA2 (PNMA family member 2)
- MYBPC1 (myosin binding protein C1)
- ACAA2 (acetyl-CoA acyltransferase 2)
- ENO2 (enolase 2)
- RGMB (repulsive guidance molecule BMP co-receptor b)
- MRS2 (magnesium transporter MRS2)
- MAPT (microtubule associated protein tau)
- DBH (dopamine beta-hydroxylase)
- TARDBP (TAR DNA binding protein)
- ARSA (arylsulfatase A)
- APOE (apolipoprotein E)
- CBS (cystathionine beta-synthase)
- GBA1 (glucosylceramidase beta 1)
- CP (ceruloplasmin)
- NR3C1 (nuclear receptor subfamily 3 group C member 1)
